hsa-miR-3151
Homo sapiens, Harmonizome dataset TargetScan Predicted Nonconserved microRNA Targets

Link: http://www.targetscan.org/cgi-bin/targetscan/vert_70/targetscan.cgi?mirg=hsa-miR-3151
Set type: microRNA
Association: target gene-microRNA associations predicted using nonconserved miRNA seed sequences
Measurement: association by computational motif search

Genes (589):
MEP1A, FCMR, GOLPH3L, MEIS1, SAG, EIF2AK1, DRP2, NDUFA11, ERI1, ARAP3, EIPR1, FRMD4B, ELAC1, SYCE2, SERHL2, ZNF234, ZNF436, JAKMIP3, RBBP9, IL10RB, LAMB2, CAPN1, CRMP1, UPK1B, COA8,
IL5RA, TRIM17, ZCCHC13, MADD, CD74, NIPSNAP2, ZNF502, WNT16, SNW1, DIPK2B, LOC100506688, LARGE1, UQCC3, SPATA31D4, LINC01205, GNAZ, ADCYAP1R1, SNX32, SPATA31D3, CCDC97, AIFM1, PNKD, TTC31, UCN2, CHGA,
NEK11, FNDC4, HCAR2, TRAFD1, TMEM51, AP4S1, ARGFX, FNDC9, KCTD7, FOLR1, S100A10, KCNMB1, UBQLN4, KRTAP8-1, ADH1B, NAA60, TRIM27, LYPD5, LMX1A, BAZ2A, TRIP13, CPLX3, EPHB6, ABI3, MTURN,
CENPN, CYP17A1, HOXA11, EIF2S3, SHANK3, ARC, SNAI1, SORBS3, PNPLA3, SLC30A2, ACSS1, KLF10, GCK, HSH2D, SLC25A23, VPS25, PGAP3, CFL1, CACNA1E, PLA2G15, SH3BP2, UBE3A, URGCP, ZNF763, WDR73,
MAP7D2, MEF2A, HOXC8, CASQ2, KCNJ1, NAPA, C19orf84, TREML2, BBX, TMEM74B, MAOB, NR1H2, TBC1D5, CPSF7, OSCAR, GPR137, TMEM132E, HSBP1, KRT17, TIE1, LRRC4B, COQ8A, ACTN4, TSPAN9, TM9SF4,
ARRB1, BTN3A2, GALNT10, KRABD3, C11orf68, PHF24, FATE1, CAMK1G, CLEC4E, MAMLD1, INCENP, MAD1L1, STPG1, MTCL1, PFKFB2, SCARF2, ATP11AUN, P2RX3, SOST, LTA, NIPAL2, DDX49, SPATC1, BTNL3, CAPN2,
CACNA2D2, ZC4H2, MAP2K3, GNMT, MCTP2, IGHMBP2, USP39, RPS10-NUDT3, ABHD8, CRB3, AXIN2, UGT3A1, WARS1, MBLAC2, ATP9B, NUDT3, SEMA4F, COLEC11, MAP4, EDC3, MBTPS2, TXNRD2, FERMT3, LRRC10B, PTPRS,
NDE1, NRG3, MAPK4, HOXC5, SCYL1, TICRR, ZNF20, SLFN11, ULK2, ABCG8, EBF4, SYN1, BCAN, ELOVL1, DAGLA, CERS3, SPECC1L, TNFSF8, MAPK8IP3, DRG2, PTPN7, RASSF4, EVI5L, MAGEC2, SLCO1C1,
TGM3, COLQ, INS, FGFR3, EXOC2, PTP4A3, SLC5A9, TRIOBP, SLC38A7, SEPTIN1, COXFA4L2, LSMEM2, SPOCK2, RECQL5, XPC, PRRG1, HGH1, TSKU, S1PR2, DSCAML1, SSBP4, MARK2, KLHL12, POLR3A, SLC17A4,
ZBTB40, NOC2L, C1orf115, ELOA, DNASE1L2, NGFR, TANC2, IKBKB, FEZF1, ADCY9, SNX21, USB1, CIRBP, CIMAP1B, SYNGR3, ICAM1, CLSPN, MAP2K7, CABCOCO1, RAB3B, PCP4L1, MFRP, PPM1F, DPYSL2, IRAG1,
TRUB1, PEX26, PARVA, NEGR1, TMED1, MIP, ARHGAP33, SCMH1, LY6D, CCSER1, PPL, OGDH, REEP2, RNF215, CFAP410, ACSF3, ZHX2, NSFL1C, TMEM201, C19orf25, NRARP, LFNG, C11orf86, HRH1, CD4,
ULK3, LINC02897, SLC2A6, OSBPL5, CD14, PACS1, COBL, SARDH, MYBL1, NPNT, C6orf47, TAF8, IL11RA, CSRP1, PLEC, RAB3IP, ARID3A, SLC26A1, OR2H1, GRK2, XRCC3, KCNA1, KHK, MYOD1, SETD1B,
ACAP3, FUT1, SYT6, ECE1, WFIKKN2, IGDCC4, TRAF3, ANO10, ZNF704, MTG1, EYA2, GATD1, FZD4, FADS6, PDZD4, FAM3A, CYTH3, PLCD4, ARFGEF3, GPSM1, NXF5, SLC19A1, PCDHA7, GFAP, TMEM86B,
CACNA1B, ZNF510, LMF1, CEACAM19, PCDHA5, MALL, KIF21B, PCDHA4, PCDHA6, TTI2, PCDHA1, PCDHA2, HSPG2, KLF17, PCDHA8, AP2A2, PCDHA10, TTBK1, PCDHA12, SGSM2, PCDHA13, CABP7, TNRC6C, MIX23, ZBTB5,
ARF3, NODAL, PCDHAC1, NRXN3, CD109, DCPH1, MMRN1, LARP1, ZNF585B, PCDHA3, PCDHA9, PRPS2, PCDHA11, POLE, PCDHAC2, TNFRSF9, GIPC3, TLR6, CASQ1, PKLR, NCK2, NCR3, COPZ1, RIMS4, AHRR,
NF2, N4BP3, TXNDC16, CAMKK2, ACTL10, GPR153, PYCR3, NPTX2, GLG1, ARVCF, PSMB8, ZBTB2, DDX54, RANGAP1, ACOXL, FAM53B, TIMM10B, TPPP, PAX8, RRP9, ANKRD13C-DT, SMG5, SMO, ZIM2, IFFO2,
CTDSP1, GATA5, PLPP1, STK26, DOCK3, TSPAN17, PPP1R13L, OBI1, MTCH2, TMEM109, RAB11FIP3, TFCP2L1, CHAD, SAR1A, SLC25A25, ARHGEF18, ADGRD1, COL4A6, MEGF8, RBPMS2, MPV17L, NTNG2, ST6GALNAC3, RFLNB, PCYT2,
GJD3, DDIT4L, STK39, JCAD, MOB3C, ABR, H2BC21, G6PC2, VASH2, GRM7, DFFA, ASB6, SH2D5, C1QTNF8, RASAL2, TRH, STK17A, GSTM3, CDC42EP4, EFNB3, NXF2B, LIAS, CD59, ATP4A, HOXC6,
CAPN8, BAP1, MRPL11, NAAA, LAMB3, USP6NL, FIBIN, CYS1, HOXC11, HSPB6, PGP, SDR39U1, MCHR2, SPRN, ZNF346, ZNF266, DHX8, RHBG, ATAT1, ATAD3C, RASSF3, STK32B, B3GNT9, NUDT19, BNIP1,
AFAP1, YY2, USF1, LOC100132146, LINC02908, GPR107, LCE6A, UBR7, TRAP1, ATG4B, LCN2, FAF2, CLEC16A, WASF2, HBZ, MECP2, ZBED10P, PXMP4, SRC, RAB2B, NXF2, BLTP3A, STIM1, LCN10, NATD1,
OSBP2, NLRP5, RFWD3, ZMYND8, KCNA2, DAZAP2, DNAL1, ELP5, BICRAL, SPAG7, JPH2, PPIE, ZC3H12A, MAML3, BRD9, P2RY1, ZNF500, CHD2, SMAD3, MBD1, AIRE, SH3GL2, HHLA2, PIP5K1B, CACHD1,
PDE2A, C12orf43, CHRNB2, ELAVL1, MICAL3, DSC3, HELZ2, HS3ST4, RSPO4, DPP9, SIK2, FBXO48, CNR2, THBD, C4orf46, ANKRD23, MPP1, GNG13, TSPAN16, NR1D2, COL4A2, GTPBP2, AFF1, PRSS27, NPTX1,
IGSF9B, RNASEL, TMEM35A, MKI67, GLS2, MS4A2, INO80, FNDC1, EFHC2, TMEM130, SEZ6L, PFKP, INHBC, ATXN2L, FAM193B, LEPROT, PRR20E, PRR20D, PRR20C, PRR20B, PRR20A, DIS3, SLC35E1, CCDC40, SIRT2,
INPP5J, RPRD1B, APCDD1L, LLPH, KATNAL2, MAPKAPK2, GREB1, FRS3, ACE, ZNF772, ZHX3, HAPLN3, GIP, PHETA1
